Organism: Homo sapiens
Source: Enrichr library Rummagene signatures
Set type: gene sets mined from supplementary tables of open-access papers
Resource: https://rummagene.com/

Labelled up (1086):
DUT, RFPL2, SLC38A10, FMN2, SLC47A2, PTGES2, RGS1, DCTN1, RFC2, GAD1, SGCD, SSX6P, FOXRED1, CABIN1, DGAT1, PRKCH, TMEM237, SPG7, ACSBG1, CEACAM1, TPX2, PYGL, EZH2, SULT1A3, TUBB,
APOO, WFDC1, PLAAT1, CDK10, ZFYVE19, APOBEC3F, HACL2, CHST14, GRAMD4, CRYL1, CTNS, EBPL, MRPL15, MAP4K2, AGBL5, ANKRD16, PARP1, ST8SIA1, MIPEP, IMMT, ALG9, EEF2K, USP5, GBP1, MMACHC,
MCM4, FNBP1L, RTN4R, NCKAP5, FAM167B, HNRNPD, MYO9B, SLC24A5, BCKDK, PBK, WDFY1, CARHSP1, CFAP36, PRMT1, PHF19, NCAPG2, ZNF703, ALDH1A1, SHMT1, GCA, SLC45A2, HSBP1, BIRC7, TRIM64B, SKP2,
PMF1, TTK, HAUS1, HMGN3, PRIM1, CEACAM6, PABIR2, GJB1, KIF11, RHOT2, DBNL, SIRPA, NIPSNAP2, IRF4, FAABTP, HNRNPA2B1, SRI, AMY1A, SULT1A1, POLR3K, C8orf44-SGK3, ANKS1A, LDHA, PDSS1, ARNT2,
DYNC2I2, QDPR, RNF144B, TRIM43B, SEMA5A, TEAD2, CNTNAP1, SNRPA, ERGIC1, SLC11A2, NME4, ZWILCH, TRIM51, TRIM49D1, GGH, STARD5, CXCL3, FCRLB, KIF1C, RRM2, PCDH7, OIP5, TMC6, PROM1, BCL11A,
DACT1, ECM1, SPC24, NBL1, TRIM51G, RFC5, CD151, UHRF1, ACAT2, CRACD, SLC22A17, TRIP13, MCM5, DARS2, FLII, MTFP1, CDT1, PPAN, CEACAM5, SGO2, KREMEN2, DCPS, GPSM2, NFE2L3, HOMER2,
ABCC4, TBC1D31, MELK, TRIM49, PLSCR3, TRIOBP, ESPL1, FANCG, CTNNBIP1, CCNB1, RGS20, CDK5RAP3, CA14, MED12, METTL9, CTCFL, PSG4, PPIC, HINT2, RUMY1, CDCA8, SSX2B, CBX3, VPS28, CCNB2,
TCIRG1, OSTM1, SASS6, IMPA2, HPS1, RAD51AP1, SPIN4, LRATD2, BRCA1, FAM174B, PLEKHH1, COX20, ATAD3B, SLC43A3, DEPDC1, NEK1, ANTXR1, NAA38, LXN, ADI1, CDC25B, DLX5, NCAPD3, FBXO2, NARF,
MCM10, RLBP1, GALNT11, PNKD, RIPK4, TMEM140, GOLGA7B, WDR55, PCYT2, IFNAR2, LAPTM4B, ENPP2, CKAP2L, CENPH, DONSON, SACS, KIF22, ZWINT, PRKD3, PTTG2, RHBDF2, SLC35F1, BAIAP2L2, RFX5, CYP20A1,
SF1, UBXN11, MNS1, HK2, SPATS2, TAF1C, SKA1, PLK4, MTFR2, KIF4A, ARHGEF6, SSX4B, TMOD2, CDC25C, XRCC3, VRK1, TMEM160, SMPD2, TUBB3, FBXL6, SLC2A6, TCF25, RUMY4, MAP3K11, BCAS3,
FANCD2, KRT27, CALD1, SSX8P, PTTG1, SNX8, USP48, PSG6, GBA1, ZNF280D, CDK5R1, MITF, MED25, CTTN, OCA2, SWAP70, PLK1, TPI1, NADSYN1, ATP6V0A4, PANX1, CDC20, BCKDHA, GINS4, PLEKHG3,
DUSP22, NUDT6, SPC25, TOP1MT, HEMK1, AURKA, C1QTNF6, FBXL7, PGP, SPARC, MAPK12, MLANA, WDHD1, HMGB1, RGS12, PAQR4, TDRD3, VPS26B, NUSAP1, MSN, NIN, KIFC1, NCALD, HINT3, EPHA4,
PSG8, CHSY3, GAMT, GSTO1, ATAD3A, POC1A, TK1, CHCHD6, SIDT2, MCRS1, RDH13, CXCL1, CCDC71, GINS2, DERA, MLPH, PARVB, AMY1C, SESTD1, HAUS8, WDR90, ZNRD2, MERTK, BPHL, LRGUK,
KDELR3, MGMT, ARMC9, OGDHL, ATP10B, PSG1, GMPR, UNKL, ASIC1, MRPL23, SARS2, AMY1B, SHPK, DCLK1, RANBP1, BOLA2B, ASH2L, KIF20A, RNF125, CDK12, STX7, NET1, B9D1, ADD3, SCARB1,
TUBG1, SLC27A3, MCC, TOMM40L, CDC45, ELOVL2, OSBPL5, NTAN1, LMNB1, NIT2, POLA1, IPO9, AMOT, GCAT, PAG1, TNFRSF14, HES6, NAV2, ATAD3C, KIF26B, ZNF697, NLK, MCM6, PALLD, CDCA7,
ADSL, UBL7, ASPH, E2F2, NEDD9, CDCA2, ACD, RFC3, SSX5, ANKRD39, PLP1, SLC25A40, PKNOX2, PRPS2, ITGB1BP1, GBP2, MRE11, IRX6, CTSV, PSG7, FAM234A, RPS6KA4, KIF23, TTYH2, SMYD3,
SLC29A1, CEP104, RPL14, HPGD, MRPL12, PLEKHO2, TMEM106C, CEP78, LAMA1, ACAA1, TPCN2, PLOD2, KIF14, CDK2, ASPM, FSTL1, TBCB, KANK1, CENPA, FOXRED2, SSX7, MED22, ENC1, POLR3G, SUCLG2,
TMEM14A, CENPE, MYBL1, SRM, PLXNA1, GSTM5, SRGN, FGD1, ZNF518B, PRAG1, DDX12P, GSTZ1, DNAH14, TRIM49B, UGCG, ZFYVE16, CDC25A, CCDC88A, PIP4P2, ROPN1, STUB1, COMMD4, PIR, TUBGCP6, CAPN3,
LSAMP, SLC25A13, XYLB, ETV3, HEXD, SULT1A4, DSCC1, INTS1, TSPO, TACC3, GXYLT1, ATM, RAB38, PPFIBP2, HAUS4, POLR2I, VEPH1, HNRNPL, FGF13, CCNG1, FAM89A, RFPL1, DIPK1A, ENG, ITPKB,
MCM8, SPDL1, UCKL1, LRP8, MCM7, PDE3A, AMY2A, KLF15, RAD51D, OLFM1, PPP1CB, CENPM, STMN1, ILF3, ZMYM3, PARD6G, GSTM1, HNRNPU, SSBP4, LNPK, MSI2, NEIL3, SLX4, HSD17B11, ENAH,
CRTAP, TYRO3, SETDB2, ASF1B, POLD1, FIGNL1, ERBB3, SPATS1, NAE1, HERC2, TESK2, IFT38, RBBP9, ACYP1, RFPL4AL1, WDR91, CHAF1A, DCAF4, G6PC3, SORD, HMMR, VARS1, PDCD5, SLC71A2, POLE2,
ST8SIA2, PIMREG, IFT81, CLCC1, SNAI2, TTYH3, SH3PXD2B, TDRD7, ANLN, DAAM2, DESI1, PCBP4, FXYD6, FBXO5, ZNF689, KATNB1, RAB17, SORBS1, NRROS, GTF3C6, TRPV2, SNX10, TROAP, UBASH3B, CHD1L,
TRIM62, PDLIM7, SMC4, NR2C2, TAP2, SYNGR1, BRI3BP, ROBO1, ACCS, FAM161A, MCOLN1, GAS1, ERCC6L, BOP1, DIPK1B, PCNA, GAB2, EPS15, OR7A17, COQ3, MSH2, ANXA6, PSMC3IP, EPS15L1, MYLK,
ALDH7A1, FMNL2, ITFG2, TLNRD1, RFPL3, CUTC, FOXN3, BCL2A1, FANCE, KIF17, NPAT, APOBEC3D, NUP155, TSKU, EEF1B2, TRAF3IP2, ROPN1B, EXOSC4, TIMP2, USP13, LDLRAD3, TMPO, IVD, DCAF4L1, DDX46,
GAPDHS, ODF2L, ATP10A, PDK3, EMG1, LMF2, CDC7, RPP40, SLC49A4, CCNE1, EEF2KMT, RUMY2, MICAL1, AMY2B, GMNN, DSTYK, MYO19, NAGPA, CHAF1B, TTLL4, SLC33A2, CRYZ, TOR3A, BUB1B, CTSK,
TMEM177, TMEM97, ST6GAL1, MCCC1, MCM2, HSDL2, MTUS1, FSD1, RTP4, RAI14, KCTD12, SLC37A4, COA3, APEH, DNMT1, RFTN2, INPP4B, NUDT1, KNTC1, POGLUT3, HOXC4, ITGA9, EIF3K, STEAP1, CENPU,
LIG1, TUBA1A, GOSR2, RFC4, F12, CD83, DTL, WDR4, PIK3C2B, NTHL1, MMP8, POMGNT1, NAPRT, NEK2, KIF15, HJURP, CDCA3, BNC2, DGKQ, SDHAF3, RHOJ, LONRF1, ACAD9, ABCC2, DRC4,
UBE2T, PSRC1, UCHL5, ADA, RRP7A, VEGFB, TRIM49D2, CACHD1, ACOX3, IGSF11, MUTYH, HNRNPAB, RECQL4, PAQR8, CSTF3, GNPTAB, BCAN, CYP27A1, SERINC5, MC1R, IGFBP5, SYNE2, PTGR2, CIP2A, GK5,
TRIM64, FIBP, ST3GAL6, RAB27A, PPM1M, PTTG3P, COQ2, FCRLA, CFAP74, MYO10, TBC1D14, UBE2C, CHCHD5, NFIA, TMSB15A, MT1X, NQO2, RUMY3, ARL6IP6, NAGLU, QPRT, LRR1, BZW2, MTFR1, MCOLN2,
GCDH, RENBP, GBP3, BAX, PLSCR1, ATP2B4, STK25, E2F7, TRPM1, POP1, DIAPH3, NDC80, INPP5E, FEN1, IFFO1, SRPX, GTSE1, SS18L1, FXYD6P3, SULT1A2, HAGHL, PIGW, GSS, BAIAP2L1, SLC25A11,
CXCL2, ITGB3BP, PLA1A, SSX1, SIGMAR1, ASB9, ATP5F1D, METRN, NRBP2, BCKDHB, PCOLCE2, SGSH, NUF2, FBXL2, SLC25A1, CCDC138, ISOC2, CBR4, PRC1, FAHD2A, DEF8, BIRC5, SHCBP1, CENPK, AKAP7,
EDNRB, FAM86B1, VLDLR, ANKRD9, LRRFIP2, CYB5R1, PTRH1, RAB32, GCNT2, PPM1H, APOBEC3G, APOBEC3H, CEMIP2, SGK3, DLGAP5, MAP3K6, BARD1, LPCAT3, RAD54L, MCM3, CNPY4, GPR37, RNASEH2A, FANCI, LRRCC1,
CTPS1, SACK1D, PIK3R1, LGMN, SPIDR, DPYSL3, DHFR2, CDCA7L, AMDHD2, TYMS, IVNS1ABP, RACGAP1, IPO4, SLC15A4, DGCR6, RPS6KA5, HMGB2, ABHD11, GGCT, CHTF18, NFKBIZ, IAH1, LUC7L3, UCK2, MASTL,
CD200, DNASE2B, SH3GLB2, AVEN, CBR3, SNX5, CPN1, CLYBL, TDO2, NECAB3, TBCD, HPS4, CSE1L, TMEM141, CCNE2, TYRP1, TFF3, TRIM77, NUDT2, TRIM63, RMI1, CDCA4, PCSK7, DHFR, CEP295,
ANKS1B, GNPTG, BRD9, ALDH1A3, PSG3, SSX2, GREB1, BOLA2, DIAPH2, DOCK10, PROCR, DCAF4L2, PYCARD, P2RX6, NDUFAF3, RUSC1, CKAP2, PRR5, ZDHHC12, MYH10, SSX3, SMC2, MAD2L1, AURKB, FANCB,
LUM, ANTKMT, ASB7, SETD6, KIF4B, LYRM2, USP1, NUDT18, COPS6, DPP3, CCNF, ITK, AGTRAP, ASAH1, APOLD1, GM2A, EML3, PI15, FANCL, PCLAF, TMEM132A, HAUS7, JMJD4, ORC6, VWA8,
GPM6B, SSX9P, PPAN-P2RY11, PDIA5, ATG3, RIMKLB, ISM1, RNF213, ATAD2, RRM1, PTGFRN, TWF2, SGO1, CLN6, OSBPL9, NUDT14, IGSF3, KIF2C, FAM86B2, D2HGDH, TEAD4, FRMD6, IDH2, ACP5, GCNT3,
HADH, ACY1, YIF1A, SAAL1, MOCS1, PLS3, RPUSD3, VWF, CHRNA5, RRBP1, OMA1, ADCK5, CHCHD10, PNKP, CKLF, SSX4, EEIG2, SMPDL3A, BUB1, GAB4, SAP30, CENPN, HIBCH, TOP2A, TUBGCP5,
FABP7, CCDC34, STOM, FBLN1, ST3GAL4, DHTKD1, CDKN3, POLA2, TMEM175, TUB, APH1B, GSDME, GCSH, ABCB6, APOBEC3B, TRIM64C, DGCR6L, MLLT11, KAT2B, LYPLA1, PEMT, TSPAN10, MTFMT, STRADB, RNF144A,
EPB41L3, TRIM43, FAH, RPL13, DCK, TMEM17, PMF1-BGLAP, SLC25A15, FAHD2B, TARBP1, WDR77, NCAPD2, MOB3B, EXO1, TDP1, MND1, GMPPB, ZMYND8, LZTS1, NLGN1, STXBP6, DDX11L8, CDCA5, PAFAH1B3, ATOH8,
DOCK7, SGSM2, POLR2E, SEMA6A, CTSL, RTN4, ST6GALNAC4, INCENP, CENPQ, CTLA4, CTSC, ANGPTL2, PRMT7, CDC16, RFPL4A, PRR11, ADAM23, CEP55, PODXL2, DCT, OR7A10, CCDC24, ANXA4, NARS2, NCAPG,
PPEF1, SLC39A8, FARP1, TRPT1, TNFRSF21, RPA3, STOML1, POLQ, L3MBTL1, MREG, RRP7BP, DDX11, CHMP6, ODF2, FOXM1, DAB2, DYNC1I1, CEACAM7, CPVL, MICOS10-NBL1, PIGB, CENPF, MT2A, DEPDC1B, SPACA6,
SLC47A1, TBC1D16, PSG9, TIMELESS, CENPI, PKN3, SLC19A1, PLA2G4A, ZFAND2B, MTHFD1, TTF2, HMGN2, NUP93, CCNA2, TMEM201, ESCO2, PKMYT1, PPP2R5D, STIL, CHEK1, UFSP1, TSPAN14, TBC1D4, BLM, TMEM120A,
STEAP1B, TFAP2A, TRIM49C, PSMB6, SLC26A4, PGM1, CC2D1B, ITPKA, PFKL, PHACTR1, TBC1D7

Gene set: PMC5287109-supp Gad.290940.116 Supplemental Table 1.xlsx-MEM6 V MEM 24 MEM6 up-TargetID
Study: PMC5287109
